Top 500 downregulated genes in mouse D2 cardiomyocytes with SARS-CoV-2 infection from GEO GSE162113
Mus musculus, Enrichr library COVID-19 Related Gene Sets 2021

Study: GSE162113
Set type: gene sets from coronavirus studies: infection signatures, host interactors and screen hits
Resource: https://maayanlab.cloud/covid19/

Genes (451):
Ppp1r1a, Fbxo40, Thyn1, Mybpc3, Rexo5, Nap1l4, Adam11, Bbs4, Fhl2, Camk2a, Clcnkb, Evl, Mb, Commd7, Engase, Mrpl15, Extl2, Cox4i1, Galm, Cyb5d2, Ndufa5, Ahsa1, Hmgn1, Sytl3, Ift81,
Nipsnap3a, Mapkbp1, Bcat2, Acat1, Pfas, Hmgn3, Msrb2, Prdx2, Sirt3, Slc30a3, Necab3, Anapc16, Mapk4, Frem2, Mrpl1, Fitm2, Parm1, Efnb3, Matn2, Atpaf1, Cps1, Cpvl, Pdha1, Phkb, Mapkapk3,
Slc25a5, Tspear, Nebl, Grhpr, Gm2a, Vcam1, Abca8b, Plekhh1, Ndufb3, Plcb2, Chmp3, Slc8a1, Pmpcb, Apeh, Pdhb, Scrn3, Cdca7l, Ptges2, Gys1, Rmdn1, Gatd1, Cebpzos, Heph, Ppil1, Uros,
Dysf, Myh7, Pola1, Rassf4, Them4, TCEAL4, Pcdhb5, Odam, Impact, Fam32a, Gtf2h5, Myadml2, Eif3k, Arv1, Fabp3, Klhl14, Hsdl2, Fgf12, Commd6, Klhl41, Mat2a, Churc1, Bphl, Rfxank, Pacsin3,
Tspan32, Scube3, Vwa5a, Mtus1, Mrpl16, Bex4, Lbh, Fitm1, Ttll1, Apcdd1, Mpnd, Stx17, Ppp1r12b, Fsd2, Polr2i, Dyrk4, Adsl, Lix1, Itgb1bp2, Cirbp, Skic8, Rpgrip1l, Hps1, Vwde, Sgpp2,
Rnf20, Slc30a9, Tarbp1, Ndufa1, Carhsp1, Pygb, Fech, Rnf144a, Trmt2b, Tada2a, Slc25a4, Inafm2, Plscr5, Fus, Mlf1, Mrps11, Rhoq, Ttc19, Cripto, Uqcrq, Hpf1, Trub2, Strip2, Tmem120b, Pmp22,
Lrrc20, Ckmt2, Tecrl, Pgam2, Chchd10, Actr10, Kcnip2, Fam219b, Chchd7, ENOSF1, Myh4, Agl, Calcoco1, Tmod1, Samd10, Ube2g2, Rbbp9, Dctn1, Gprasp2, Mvb12a, Tmed1, Dph5, Jph2, Hacd1, Mapda,
Pln, Klhl3, TP53I3, Srl, Tpm1, Epdr1, Nes, Gadl1, Nudt16, Pgap3, Phactr1, Pex1, Mylk3, Pcyt1b, Cuedc2, Sorcs1, Stk36, Dhrs11, Mrps25, Pyroxd2, Hemk2, Hspb7, Astn2, CTSV, Zfyve21,
Stk39, Bik, Ndufb5, Sfxn4, Tpcn2, Coxfa4, Cited4, Corin, Cox7a2l, Tmed4, St3gal6, Vdac3, Cdca4, Rogdi, Cby1, Myl7, Cacfd1, Bzw2, Pskh1, Ctnnbip1, Nipsnap2, Cox8a, Spin3-ps, Riox2, Slc25a23,
Rbpms2, Idh2, Sdad1, Msh2, Pdk1, Fastkd1, Hrh2, Plekha6, Sh3rf2, Ppp1r14c, Unc45b, Mturn, Mmab, Ndufa2, Psen2, Ndufa10, Wdr86, Prkn, Ttc14, DIRAS3, Pkia, Ppfia4, Adprhl1, Denr, Mtmr4,
Nnt, Atp6v0e2, Acp6, Prmt2, Ptp4a3, Rfx5, Prkar2b, Frmd5, Dld, Pfkp, Mpi, Naa40, Urod, Ptges3l, Higd1a, Vstm2l, Fbxw2, Pdk2, Tcea3, Borcs8, Coa5, Slc29a1, Col14a1, Hadhb, Gpd1l,
Ift80, Coq6, Acot13, Ogdhl, Ndufs2, Rnf207, Heatr3, Mlycd, Csrp3, Fancl, Rimkla, Ccdc69, Lyrm7, Ing4, Exoc7, Tex261, Aasdhppt, Ldhb, Dnajc30, Tmem106c, Ddx1, Fn3k, Oxct1, Plbd1, Tnni1,
Sh3glb2, Ctdsp1, Fibp, Nubpl, Col22a1, Lrrn3, Smyd1, Tle6, Dbnl, Tnfaip8, Tmem167, Myl3, Fahd1, Dis3l2, Dis3l, Suclg1, Rcsd1, Kcnj8, Ppp2r2b, Hspe1, Adamtsl1, Myl4, Pbxip1, Tmem223, Ndufa8,
Rxrg, Pigp, Pdgfd, Hltf, Anapc4, Lpar3, Angpt1, Erbb2, Scp2, Eef2k, Lrrc10, Bmp5, Cops7a, Tnnt2, Fbxl22, Trim9, Pgm5, Dmac1, Cpe, Cox20, Pcdhac2, ZNF302, Adamts19, Mtus2, Moxd1,
Got1, Coq9, Anxa6, Spsb4, Fxyd6, Tmem50b, Hey2, Cd36, Mlip, Apobec2, Ivd, Tnnc1, Ldb3, Pfkm, Rtl8c, Tenm4, Hrc, St3gal3, Tspan2, Pygm, Ndufb1, Prrg3, Lmod1, Selenow, Ndufb10,
Igfbp5, Cox6b1, Cpne4, Gja5, Tmem129, Smim19, Ppp1r3c, Mdh1, Mims2, Myh6, Actc1, Gstk1, Tmem67, Asph, Acad8, Rbfa, Mcm4, Asb2, Sod2, Lancl1, ISOC2, Mterf2, Stard4, Frem1, COA1,
Col2a1, Npc2, Txndc15, Prpf6, Vps45, ZNF605, Ndufb9, Mrpl20, Rpp25l, Stum, Gamt, Timm8b, Tmx4, Poldip2, Nrep, Smim30, Prmt6, Arhgef9, Pradc1, Coro6, Npnt, Creld1, Arl15, Myzap, Washc5,
Cox14, Moap1, Acadm, Coq8b, Ift22, Slc18b1, Klhdc3, Tmem14c, Trh, Mdh2, Ung, Pdzd11, Fam81a, Plcxd3, Abat, Cap2, Arfgap2, Mapre3, Cd99l2, Ube2q2, Dzip3, Il17rd, Mcm3, Ndrg2, Smtnl2,
Sh3bgr
